# Zcchc24

Organism: Mus musculus
Source: miEAA, NPInter mature

microRNAs (5):
mmu-miR-6540-5p mmu-miR-665-3p mmu-miR-191-3p mmu-miR-5624-3p mmu-miR-124-3p
